# platelet-type bleeding disorder 8

Organism: Homo sapiens
Source: Alliance of Genome Resources disease annotations
Evidence codes: IAGP association of genotype and phenotype; IEA electronic annotation

A blood platelet disease characterized by mild to moderate mucocutaneous bleeding and absence of adenosine phosphate induced platelet aggregation that has material basis in homozygous or compound heterozygous mutation in the P2RY12 gene on chromosome 3q.

Associated genes (1):
- P2RY12 (purinergic receptor P2Y12): implicated, IAGP | implicated via orthology, IEA based on P2ry12 (Mmu)

Identifier: DOID:0060692
Synonyms: ADP platelet receptor P2Y12 defect; BDPLT8; bleeding disorder due to P2RY12 defect; bleeding disorder, P2RY12; bleeding disorder, P2RY12-related; IMPAIRED ADP-INDUCED PLATELET AGGREGATION
Parent terms: is a autosomal recessive disease; is a blood platelet disease; is a Inherited Blood Coagulation Disease; is a Hemorrhage
